Pathway: Joubert Syndrome
Species: Mus musculus
Database: SMPDB, Enrichment Map gene sets
Identifier: SMP0000582
Note: members projected from human orthologs

Genes (22):
Ambra1, Becn1, Cdipt, Egfr, Erbb2, Fig4, Inpp4b, Inpp5d, Inpp5e, Pi4ka, Pik3c2a, Pik3c3, Pik3cd, Pik3r1, Pik3r4, Pikfyve, Pip4k2a, Pip5k1a, Plcb1, Pten, Synj1, Vac14
